Organism: Homo sapiens
Source: Harmonizome dataset GeneRIF Biological Term Annotations
Set type: biological term
Association: gene-biological term associations from literature-supported statements describing functions of genes
Measurement: association by literature curation

Genes (124):
RGS16 ADRB2 MBL2 PRKCZ CALM1 SELPLG SLCO1B1 SLCO1A2 VWF BCHE CFTR GART SLC10A2 PRKCB STIM1 SHOX CYP2C8 PLAU CYP3A5 CREBBP SLC47A1 SLCO1B3 CXCR4 CDKN2A BRCA1
TBX1 PCNA ITGB6 RB1 GNAS UGT1A1 DMD SGCE GLDC ANOS1 TSC2 EDN3 POLH CCM2 JAK2 CYP2J2 SELP APC DAO MUC1 HRAS HSD3B1 TGM2 PFKP LGI1
AKAP10 CYP2C9 UGT1A6 MS4A1 ZEB2 CHRM4 EGFR FOXO1 GCH1 MYC PRKCE TP53 KDR LEP AURKA ALB PDGFRB CYP2C19 CYBB MMP12 SLCO2B1 PRKCA FLT4 POLI GRB2
APP ERBB2 ITGA4 IGF1R SELL GJB2 GDNF TSC1 FCGR3B ESR1 CYP2B6 HLA-DQB1 ENO1 ITGB7 PTGDR2 RET PRKCG ICAM1 RGSL1 SLC47A2 EIF2AK2 TLR7 HCN4 LAMP1 PMCH
PKHD1 CYP2D6 EFNB2 OCRL IKBKE ORAI1 ABCB1 PRKCD POLB F10 HIRA CHRM2 ITGAV NF1 KRIT1 CYP1A2 SMN1 PDCD10 PRPF31 EGR1 CFHR1 TPM1 LMX1B CYP3A4

Gene list: probe
